Gene list: 19074870-SuppTable4a
Species: Homo sapiens
Database: Harmonizome dataset GeneSigDB Published Gene Signatures
Study: PMID:19074870
Link: http://genesigdb.org/genesigdb/signaturedetail.jsp?signatureId=19074870-SuppTable4a
Set type: PubMedID
Association: gene-PubMedID associations by PubMedID of publication reporting gene signature
Measurement: association by data aggregation

Genes (397):
CD2, EMB, FGFR3, F2R, IFI35, DECR1, GDPD3, EHD3, STX4, COL6A2, SLC12A2, COL11A1, TIMP1, GSN, GRB7, PRELP, ACLY, FXYD1, IL4, ETV4, MYO5A, PLAG1, ARNT, ROBO1, MUC2,
HAPLN1, CSNK1E, COL11A2, TGFB1, C1QL1, CEBPA, PROC, EFNA1, GIT1, ENPP2, TNC, PPP2R5B, SREBF1, ADIPOQ, GDF2, CXCL14, S100A13, TRO, FOXA3, TP53, STAT5A, PCSK2, PPFIBP1, AXL, NXT1,
S100B, CSPG4, FRZB, FOXM1, LGALS2, SEMA3E, COL9A2, PPP2R1A, TIMP2, COL4A2, ABLIM3, IL15, HHIP, EREG, MAP2K6, SGCA, MBTPS1, FGF1, NRG2, ARHGEF6, NR1H2, MSX1, MET, P2RX4, CXCL12,
TDRD7, MAP4K4, ACVRL1, BCHE, CRABP2, COL9A3, ARFGAP3, HMGB2, CDC42, ATP1A2, TFPI, HEY2, G6PD, RAB3C, VDR, POU4F1, CTSG, SMAD7, PLP1, CNMD, GLI1, MST1, NUP214, DOK1, FMOD,
EMP3, SLC1A1, FLT1, TGM2, COL6A1, RHOA, SGCB, E2F1, TPD52L1, RIPK1, STUB1, CD200, NANOG, PHLDA3, APOE, SNAI2, DHRS3, S100A1, CHST6, CAPN6, RET, DYSF, DAG1, STK10, COLQ,
SP3, STARD13, SNCB, SH3GL3, ADAM12, FOXD1, ABCG1, DRD2, SERPINA3, CD1D, ADAMTS5, PTGER4, MMP14, PKN1, PRKACA, DGKA, ADAM10, AFP, PCYT1A, SPP1, RECK, PLB1, JUN, CFD, GNAO1,
GALNT3, MICAL1, DRD1, IL3, GRIA4, PRKCA, GRIP2, RIPK2, PAX3, FOXP3, WIF1, MMP11, ACHE, HOXA10, PDGFRA, CPXM2, ADAM17, CARD6, CALD1, NKX2-2, EGF, MYRIP, MBP, TERT, COL9A1,
WNK4, KRT19, SLC8A1, IL1B, SGCD, CDKN1A, CYP3A4, M6PR, PPP2CA, CHI3L1, MGP, KRAS, UGDH, UCP2, SLIT2, DKK3, MMP12, PALM2AKAP2, ACTA1, THRB, P4HA2, CASP4, HSPA1B, CDH11, WNT5A,
ANXA2, ERBB2, CCND3, LAMA4, UGT8, NRP2, NXF3, EPHB1, MMP10, TPD52, CYFIP2, RACGAP1, TAGLN, ELN, MMP16, COL2A1, HAS2, SOX10, MAPK12, CAV1, MMP1, WASL, CYP3A5, FBXO7, TNF,
PF4, BGN, GP5, RAB4B, CLDN11, ANXA1, ARRB1, PPP2R2C, CD200R1, MAPK13, AURKB, PDRG1, MCAM, SRC, RAB27A, PTPA, ADRA2A, GP1BA, HERPUD1, ANKS1B, SLIT3, TIMP3, FREM2, CNTN1, CRYL1,
SIM1, HES1, SPI1, CYP3A7, GP1BB, GRIA1, SOX9, IL7R, PRKAR1A, ANXA6, ANKH, FXYD5, CRK, PLXNB3, RIMS1, RAB27B, BAG1, NDRG2, SEMA3D, GRIP1, NCOA5, PPP2R2B, SCN1B, KRT18, XPO1,
FYN, PKD1, TROAP, DAP, EYA2, ASPN, TNS2, KRT8, APP, IL2RB, DOK2, FDPS, PPP2CB, GPNMB, USF2, HOXA2, PAK3, KCNK1, FMR1, KDR, FBLN1, UNC5C, NOTCH1, CCNA1, COL15A1,
SNAP25, CAPN3, CASP3, WASF1, BIRC5, IFNG, BYSL, AP1S2, TRADD, SYT4, MAPK11, NFYB, ENPP1, RLBP1, HLA-A, PDE8A, ITM2A, MYO1C, HRAS, WWP2, CLDN2, CPM, IAPP, MMP3, CTSK,
CD82, FABP5, AP2B1, SCG5, SIX1, SYTL2, CTF1, MLANA, CCT5, HS3ST1, GJB2, FGF2, TUBB3, EPHA4, POU5F1, ADAM28, MYH10, P2RX7, ST3GAL5, IRF6, RARG, RAD9A, DDC, RARA, ADAM9,
TCFL5, SH3D19, ROCK1, FOS, KLK3, ACSL1, IRF5, ENO3, CAPG, MMP17, GPRASP1, PRKG2, POU2F1, SERPIND1, GJB1, S100A4, CTSB, ADRB3, MYOD1, CAV2, ALDOA, CLDN1, UBE2C, STARD8, PLCD1,
PLG, GRIA3, NRP1, FOXC2, CDKN2A, CTNNB1, SEMA3A, CYP2J2, PPP2R2A, S100A6, COL6A3, AKT1, DOCK9, SNCA, NFE2L2, SYT9, FLOT2, CCN4, ELL, SDK1, NR4A1, NRK
